Indomethacin
Homo sapiens, Enrichr library IDG Drug Targets 2022

Set type: protein targets of a drug or compound
Resource: https://drugcentral.org/

Genes (20):
AKR1C3 AKR1C2 AKR1B1 AR PTGDS PTGES CXCL8 PPARG AKR1C4 PTGER2 NAPRT PTGDR2 DHRS9 GLO1 PTGS1 ABCB1 PTGS2 KCNA7 ABCC1 NOS2
